Proliferative ductal cell, Pancreatic islet, Pancreatic Ductal Adenocarcinoma
Homo sapiens, CellMarker 2.0

Papers: Deciphering functional tumor states at single-cell resolution. The EMBO journal 2021 (PMID 34918370)
Tissue: Pancreatic islet
Condition: Pancreatic Ductal Adenocarcinoma

Marker genes (3):
- AURKA (aurora kinase A): experiment (PMID 34918370)
- CDK1 (cyclin dependent kinase 1): experiment (PMID 34918370)
- PLK1 (polo like kinase 1): experiment (PMID 34918370)
